GO term: DNA-(apurinic or apyrimidinic site) endonuclease activity
Species: Dictyostelium discoideum
Database: Gene Ontology annotations
Description: Catalysis of the cleavage of the C-O-P bond in the AP site created when DNA glycosylase removes a damaged base, involved in the DNA base excision repair pathway (BER).
Identifier: GO:0003906
Synonyms: abasic deoxyendoribonuclease activity; AP deoxyendoribonuclease activity; apurinic deoxyendoribonuclease activity; apurinic/apyrimidinic endodeoxyribonuclease activity; apyrimidinic deoxyendoribonuclease activity; deoxyribonuclease (apurinic or apyrimidinic) activity
Parent terms: is a DNA endonuclease activity
Child terms with annotated genes: class I DNA-(apurinic or apyrimidinic site) endonuclease activity (3)
Aspect: molecular function
Evidence codes: IBA biological aspect of ancestor; IEA electronic annotation

Genes annotated directly (5):
- apeA (hypothetical protein): enables, IBA
- apnB (hypothetical protein): enables, IEA; IBA
- DDB_G0293866 (hypothetical protein): enables, IEA; IBA
- apnA (apurinic/apyrimidinic endonuclease): enables, IBA
- DDB_G0284015 (BRCT domain-containing protein): enables, IEA

Further genes annotated to more specific terms (2):
ogg1, polB
